autophagy: abnormal
Candida albicans SC5314, Candida Genome Database phenotype annotations

The delivery and degradation of autophagy markers to the vacuole via the autophagic pathway.

Genes whose perturbation gives this phenotype (4):
- ATG1 (serine/threonine protein kinase): null, homozygous diploid, classical genetics, mutant biofilms show fewer and compromised autophagosomes PMID:39722442
- LSM1: null, homozygous diploid, classical genetics, impaired autophagic flux during nitrogen starvation PMID:42075169
- PPH21 (phosphoprotein phosphatase 2A catalytic subunit): null, homozygous diploid, classical genetics, mutant does not show rapamycin-induced autophagy activation PMID:40885126
- ATG9 (autophagy protein): null, homozygous diploid, classical genetics, nitrogen starvation in the presence of PMSF, fails to accumulate autophagic bodies PMID:17185534
